# MP_DECREASED_CNS_SYNAPSE_FORMATION

Organism: Mus musculus
Source: MSigDB 2026.2.Mm, Mammalian Phenotype Ontology

a reduction in the frequency of the process of generating the initial connections between an axon and effector tissue or neuron

Members (21):
Cav1 Lrrtm4 Cacng2 Rem2 Nexmif Srpx2 Ip6k3 Cc2d1a Agrn Kalrn Smc3 Atp6v0a1 Stau1 Chrna7 Pura Hapln4 Klk8 Mecp2 Actl6b Nptn Phyhipl

Exact source: MP:0004998
